Organism: Caenorhabditis elegans
Source: TransmiR v3, ChIP-seq

Level 1: binding at a predicted promoter (14):
cel-mir-1 cel-mir-51 cel-mir-62 cel-mir-230 cel-mir-231 cel-mir-239a cel-mir-8207 cel-mir-356a cel-mir-249 cel-mir-53 cel-mir-50 cel-mir-4929 cel-mir-246 cel-mir-52

Level 2: binding at a promoter supported by high-throughput data (1):
cel-mir-2215

Transcription factor: unc-62 (Homeobox protein unc-62)
